NONMMUG038346
Mus musculus, miEAA, NPInter mature

microRNAs (15):
mmu-miR-497a-5p, mmu-miR-15b-5p, mmu-miR-322-5p, mmu-miR-154-5p, mmu-miR-6419, mmu-miR-195a-5p, mmu-miR-377-3p, mmu-miR-15a-5p, mmu-miR-6353, mmu-miR-1907, mmu-miR-6342, mmu-miR-107-3p, mmu-miR-103-3p, mmu-miR-16-5p, mmu-miR-670-3p
